Organism: Escherichia coli K-12
Source: Gene Ontology annotations
Aspect: molecular function
Evidence codes: IEA electronic annotation; IMP mutant phenotype; ISS sequence or structural similarity

Genes annotated directly (1):
- nhoA (arylamine N-acetyltransferase): enables, IMP PMID:12222687; IEA; ISS

GO term: N-hydroxyarylamine O-acetyltransferase activity
Catalysis of the reaction: acetyl-CoA + an N-hydroxyarylamine = CoA + an N-acetoxyarylamine.
Identifier: GO:0046990
Parent terms: is a O-acetyltransferase activity
